deoxyadenosine kinase activity (GO:0004136)
Mus musculus, miEAA, GO Annotations indirect mature

microRNAs (2):
mmu-miR-3065-5p, mmu-miR-338-5p
